Phenotype: multipolar mitotic spindle
Species: Schizosaccharomyces pombe
Database: PomBase single-locus phenotype annotations
Description: A physical cellular phenotype in which a mitotic spindle forms with microtubules emanating from three or more poles.
Identifier: FYPO:0005960
Synonyms: multipolar spindle during mitosis; multipolar spindle during vegetative growth
Parent terms: is a abnormal mitotic spindle; is a multipolar spindle

Genes whose perturbation gives this phenotype (8):
- mra1 (18S rRNA pseudouridine methyltransferase Mra1): mra1+ (wild_type, Overexpression, microscopy) PMID:15797925
- SPOM_SPBC887.17 (transmembrane transporter): SPBC887.17+ (wild_type, Overexpression, microscopy) PMID:15797925
- fin1 (NIMA-like serine/threonine protein kinase Fin1): fin1+ (wild_type, Overexpression, microscopy) PMID:15797925
- dsk2 (ubiquitin domain-containing protein Dsk2): dsk2+ (wild_type, Overexpression, microscopy) PMID:15797925
- ucp3 (GTPase-activating protein Ucp3): ucp3+ (wild_type, Overexpression, microscopy) PMID:15797925
- klp5 (kinesin-8 family plus-end directed microtubule motor Klp5): klp5delta (deletion, microscopy) PMID:27146110
- pcr1 (DNA-binding transcription factor Pcr1): pcr1+ (wild_type, Overexpression, microscopy) PMID:15797925
- ani1 (FKBP-type peptidyl-prolyl cis-trans isomerase): ani1+ (wild_type, Overexpression, microscopy) PMID:15797925
